Dorsal foregut cell, Foregut endoderm
Mus musculus, CellMarker 2.0

Papers: Single-cell patterning and axis characterization in the murine and human definitive endoderm. Cell research 2020 (PMID 33106598)
Tissue: Foregut endoderm
Condition: normal

Marker genes (4):
- Gli2 (GLI-Kruppel family member GLI2): experiment (PMID 33106598)
- Hhip (Hedgehog-interacting protein): experiment (PMID 33106598)
- Ptch1 (patched 1): experiment (PMID 33106598)
- Ccnd2 (cyclin D2): experiment (PMID 33106598)
